# acetylcholine catabolic process (GO:0006581)

Organism: Mus musculus
Source: miEAA, GO Annotations indirect mature

microRNAs (2):
mmu-miR-132-3p, mmu-miR-9-5p
